GO term: positive regulation of very-low-density lipoprotein particle remodeling
Species: Rattus norvegicus
Database: Gene Ontology annotations
Description: Any process that increases the rate, frequency or extent of very-low-density lipoprotein particle remodeling. Very-low-density lipoprotein particle remodeling is the acquisition, loss or modification of a protein or lipid within a very-low-density lipoprotein particle, including the hydrolysis of triglyceride by hepatic lipase or lipoprotein lipase and the subsequent loss of free fatty acid.
Identifier: GO:0010902
Synonyms: positive regulation of very-low-density lipoprotein particle remodelling; positive regulation of VLDL remodeling; positive regulation of VLDL remodelling
Parent terms: is a regulation of very-low-density lipoprotein particle remodeling; is a positive regulation of cellular component organization; is a positive regulation of multicellular organismal process
Regulates: positively regulates very-low-density lipoprotein particle remodeling
Aspect: biological process
Evidence codes: ISO sequence orthology

Genes annotated directly (3):
- Apoa5 (apolipoprotein A5): involved in, ISO
- Apoc2 (apolipoprotein C2): involved in, ISO
- Gpihbp1 (glycosylphosphatidylinositol anchored high density lipoprotein binding protein 1): involved in, ISO
